Organism: Canis lupus familiaris
Source: Gene Ontology annotations
Aspect: biological process
Evidence codes: IBA biological aspect of ancestor; IEA electronic annotation; ISS sequence or structural similarity

Genes annotated directly (3):
- ASTL (astacin like metalloendopeptidase): involved in, IBA; IEA
- ZP2 (zona pellucida glycoprotein 2): involved in, IBA; IEA; ISS PMID:22472438
- ZP4 (zona pellucida glycoprotein 4): involved in, IBA; IEA

Further genes annotated to more specific terms (1):
- MYH9 (myosin heavy chain 9)

GO term: prevention of polyspermy
The negative regulation of fertilization process that takes place as part of egg activation, ensuring that only a single sperm fertilizes the egg.
Identifier: GO:0060468
Synonyms: negative regulation of fertilization involved in egg activation; polyspermy block
Parent terms: is a negative regulation of fertilization; part of egg activation
Child terms with annotated genes: cortical granule exocytosis (1)
